Organism: Bos taurus
Source: Gene Ontology annotations
Aspect: biological process
Evidence codes: IEA electronic annotation

Genes annotated directly (1):
- NOTCH1 (notch receptor 1): involved in, IEA

GO term: cell migration involved in endocardial cushion formation
The orderly movement of a cell from one site to another that will contribute to the formation of an endocardial cushion. The endocardial cushion is a specialized region of mesenchymal cells that will give rise to the heart septa and valves.
Identifier: GO:0003273
Parent terms: is a cell migration involved in heart development; part of endocardial cushion formation
